Seizures
Homo sapiens, DisGeNET, all sources

UMLS: C0036572
Class: Sign or Symptom

Score 0.3 or more (219):
SLC2A1, TBCD, GAMT, APP, BDNF, KCNQ2, LETM1, MECP2, CDKL5, TSC1, TSC2, GFAP, ALPL, FOXG1, CHRNA4, CHRNA7, IDH2, MTHFR, HCN1, GLUL, KCNA2, KCNJ11, POLG, SMC1A, ABAT,
CHAT, GNB1, NOTCH3, PRKCD, TCF4, CUL4B, MPDZ, AP4S1, PNKP, DLL1, CNNM2, PIGM, ACAT1, ALAD, APOE, ATP7A, CACNA1B, COL4A1, CYP27A1, DBT, DHPS, ATN1, FKTN, FOLR1, FUCA1,
FUT8, GALC, GBA1, GCH1, GLDC, GM2A, IL1B, IL6, INS, AFF3, MTR, NAGA, NPY, POMC, PPP2CA, PVALB, SGSH, DEGS1, DPM2, MPDU1, TSFM, APC2, SLC35A1, TREX1, ZNF292,
RHOBTB2, PACS2, MACF1, SAMHD1, FBXL4, NBEA, RRM2B, KCNK4, PIGP, ACTL6B, TUBA8, P4HTM, TMEM70, SLC12A5, HACE1, IFIH1, FKRP, FA2H, TRPM3, CLPB, TRIM8, ALKBH8, TBCK, TBC1D20, FCSK,
PHACTR1, PET100, CNR1, CAT, GRIA2, PTGS2, SST, NGF, BCHE, GAD2, NOS1, ACHE, ABCC2, SIGMAR1, CRH, FOS, HTR1A, LEP, MT3, NOS2, PDYN, REST, SLC1A1, SLC8A1, RBFOX1,
ADORA2A, AGT, ATP1A1, CCK, CSNK2A1, DRD1, DRD2, FGF2, GLB1, GRIK1, NGFR, OPRM1, PAM, SLC6A1, SLC8A3, SOD2, TRH, PUM1, KATNB1, OXR1, NARS2, KAT8, ADCYAP1, ADRA1B, APEX1,
CACNA1E, CDK8, CHRM1, CHRNA3, CHRNA5, CHRNB4, AP2M1, CLU, CYP11A1, DRD3, FAAH, FDFT1, FH, GABRA5, GNB3, GOT2, HEXB, HTR1B, IFNB1, IMPA1, KARS1, LSS, NSF, OPRK1, OXT,
ABCB1, PCYT2, RALA, RARS1, SLC6A2, SSTR2, VAMP2, SYN2, UGP2, ZNF142, SLC30A1, TRRAP, EIF3F, NRP2, SLC5A6, AP3D1, GTF3C3, PIGB, HNRNPR, KPTN, RNF13, WDR37, CUX2, TANC2, TMX2,
TRAPPC4, GHRL, KDM3B, GTPBP2, PLPPR1, ADPRS, KMT2E, SLC17A7, ZMIZ1, MIB1, LNPK, SNX27, BLTP1, NTNG2, TSEN15, MED12L, PIGU, SCAMP5, TET3

Score 0.1 to 0.3 (1203):
CACNA1A, FMR1, MTOR, KCNJ10, PSEN1, SCN1A, SCN2A, SCN8A, TLR4, CNTNAP2, PRRT2, ADK, TBC1D24, PRNP, SZT2, GAD1, UBE3A, GRIN2B, KCNA1, KCNH2, SCN3A, SCN9A, SLC1A2, DEPDC5, SHANK3,
ARX, ALDH7A1, BRAF, GJA1, GRIN2A, HNRNPU, KCNQ3, PIK3CA, PTEN, STXBP1, SYNGAP1, WDR45, MKS1, PNPO, KCNT1, STX1B, BRAT1, ATP1A2, TPP1, DCX, DHCR24, FLNA, GABRB3, GRIN1, IL10,
KCNQ1, MAPK1, SCN1B, SLC1A3, ABCC8, TBP, TGFB1, SYNJ1, LIAS, CNKSR2, ATXN10, ADAM22, MBD5, AKT1, ASPA, CASR, CDK5, CTNNB1, DNM1, DYRK1A, GABRD, HTT, HNRNPH2, IFNG, KCNC1,
LRP2, MEF2C, PAK1, QARS1, RYR2, SLC6A8, SLC25A1, SNAP25, SPTAN1, TP53, UBE2A, SLC35A2, AIMP2, DNM1L, SLC9A6, NPRL2, IQSEC2, RTTN, FLVCR1, WWOX, UGT1A1, PIGV, ANKH, RARS2, COX20,
SLC13A5, ANK1, ANK2, SLC25A4, ARG1, STS, ASL, ATM, ATP1A3, CACNA1C, LYST, CHRNA2, CLIC2, CLN3, COL3A1, CPT1A, CPT2, CSF1R, CTBP1, DIAPH1, DPYD, DUSP6, ECM1, EEF1A2, EIF2S3,
EXT2, FGF14, GABRA1, GABRB1, GDNF, GLRA1, GRM7, CFH, HLA-B, KCNB1, KCNH1, KCNJ6, LAMA2, MTM1, NOTCH1, NTRK2, OPHN1, OTC, OTX2, PAFAH1B1, PC, PDGFB, PDHA1, PPP3CA, PRODH,
PTH, QDPR, RELA, RORA, RPS6KA3, SC5D, SCN5A, SKI, SLC12A1, SMARCB1, SMS, SOX2, SUOX, SURF1, TBX1, TLR3, TTR, UCP2, KDM6A, VLDLR, YWHAE, CXCR4, NPRL3, USP9X, KCNAB2,
CASK, AP1S2, PHOX2B, ADGRG1, PLAA, NRXN1, GABBR2, GOSR2, HDAC4, SLC12A6, AKT3, GPHN, ZBTB18, CPLX1, PDE10A, PDCD10, FAN1, MAPK8IP3, SATB2, SIK3, PIGN, IL17RA, AUTS2, PHGDH, CYFIP2,
CINP, LARP7, OTUD6B, TREM2, PRMT7, PIGG, CLN6, RMND1, PACS1, MFF, COQ8A, GJC2, SHROOM4, CC2D2A, CHD8, NSD1, MCPH1, UBA5, SLC19A3, LMAN2L, PHF6, NKX6-2, LINGO1, C12orf57, B3GALNT2,
KCTD7, TMTC3, HEPACAM, MFSD8, KANSL1, AARS1, ACADM, ACADS, ACADSB, ACO2, ACOX1, ACTA2, ACTB, ACTG1, ACVR1, ACVRL1, ACY1, ADAR, ADSL, AGA, AHSG, AKT2, ABCD1, ALDH3A2, ALDOB,
AMPD2, AMT, ANK3, FAS, FASLG, AQP2, ABCC6, ARCN1, ARHGDIA, ARL3, ARSA, ARVCF, ASCL1, ASNS, ASS1, ATIC, RERE, FXYD2, ATP2A2, ATP5F1A, ATP5F1D, ATP6V1A, ATP6V1B2, ATP6V1E1, ATR,
ATRX, KIF1A, AUH, AVPR2, BCKDHA, BCKDHB, BCR, BCS1L, BMP2, BMP4, BMPR1A, BTD, BUB1, BUB1B, C1QA, C1R, C4A, MYRF, CA8, SLC25A20, CALM1, CALM2, CAMK2A, CAMK2B, CASP10,
CASQ2, CAV3, CBS, KRIT1, CCND2, CDC42, CDH11, CENPE, CFTR, CHD1, CHKB, CHN1, CHRNA1, CHRNB2, ERCC8, CLCN4, CLN5, CCR1, COL4A2, COL11A1, COL13A1, COMT, COX6B1, COX7B, COX8A,
COX10, COX15, CPOX, CPS1, CRAT, CREBBP, CRKL, CRX, CTH, CTLA4, CTNNA2, CYB5A, DAG1, DBH, DCC, DDB2, DDOST, DDX3X, DGUOK, DHCR7, CYB5R3, DLD, DNASE1, DNASE1L3, DYNC1H1,
DYNC1I2, DNMT3A, DPAGT1, DPYS, ECHS1, EDN3, EGF, EIF2B1, EML1, ENG, EP300, CLN8, ERCC1, ERCC2, ERCC3, ERCC4, ERCC5, ERCC6, EZH2, BPTF, FBN1, FBP1, FCGR2A, FCGR2B, GPC4,
FGF8, FGF12, FGFR1, FGFR3, FGFR2, FLG, FLI1, FLII, FRG1, G6PC1, GABRB2, GABRG2, GAS1, GATA4, GATA6, GCDH, GCK, GCSH, GDF2, GHR, GJB2, GK, GLA, GPC3, GLI2,
GLI3, GLRB, GLS, GNAQ, GNAS, GNS, GP1BA, GP1BB, GP9, GPC1, GRIK4, GRIN2D, GRM1, GSS, MSH6, GYS2, GUCY2D, H3-3A, HSD17B10, HADHA, HADHB, HCCS, HCFC1, HEXA, CFHR1,
HIC1, HIVEP1, HLA-DPA1, HLA-DPB1, HLA-DQA1, HLA-DQB1, HLCS, HMBS, HMGB1, HMGCL, HMGCS2, HNF4A, HPD, HPRT1, HRAS, HSD17B4, HSPD1, IDH1, IDS, IGHMBP2, RBPJ, IL12A, IL12B, IMPDH1, INSR,
PDX1, IRAK1, IREB2, IRF3, ITGB6, STT3A, IVD, JAK2, ANOS1, KCNC3, KCNE1, KCNJ1, KCNJ5, KCNJ13, KIF2A, KIF5A, KIF5B, KIF5C, KIF11, KRAS, L1CAM, LAMB1, LHX1, LIG4, LMNA,
SH2D1A, EPCAM, SMAD4, MAF, MANBA, MC1R, MC2R, MDH2, MEFV, MEIS2, MEN1, MGAT2, MGP, MIPEP, MLH1, KMT2A, MOCS1, MOCS2, MPL, MSH2, MSX2, MT-ATP6, MTHFD1, MTRR, MT-TF,
MT-TI, MT-TK, MT-TL1, MT-TN, MT-TP, MT-TS1, MT-TT, MMUT, MVK, MYH3, MYO5A, MYO9A, NAGLU, NDP, NDUFA2, COXFA4, NDUFA9, NDUFA10, NDUFB8, NDUFS1, NDUFS2, NDUFS3, NDUFV1, NDUFS4, NDUFS8,
NDUFV2, NEU1, NEUROD2, NF1, NFIA, NFIX, NODAL, NONO, NOS3, NPC1, NPHP1, NRAS, OAT, OCRL, OPA1, PRDX1, PAH, PAK3, PAX2, PCCA, PCCB, PCK1, PCNT, PCYT1A, PDE6D,
PDGFRB, PEX1, PEX6, PEX7, PEX10, PEX12, PEX13, PEX14, PGK1, PGM3, SERPINI1, PIGC, PIGH, PIK3R2, PMM2, PMS1, EXOSC9, PMS2, PODXL, POLA1, POLE, POU1F1, POU3F4, CTSA, PPM1B,
PPOX, PPP2R1A, PPP2R5D, PPT1, PRF1, MAP2K1, PROC, PROP1, PRPS1, PRSS1, HTRA1, PRTN3, PSAP, PSEN2, PSMD12, PSPH, PTCH1, PTH2R, PTS, PURA, NECTIN1, PEX19, PEX2, PEX5, ALDH18A1,
RAB27A, RAC1, RAD21, RANBP2, RAP1A, RAP1B, DPF2, RET, RIT1, ROBO1, RPE65, RPL10, RPS20, RREB1, SARS1, SCN4B, SCN10A, SCO1, SDHA, SDHB, SDHC, SDHD, SHH, SIX3, SLC3A1,
SLC18A3, SLC20A2, SMARCA2, SMARCA4, SMARCC2, SMARCE1, SNRPN, SNTA1, SORL1, SOX3, SOX4, SOX5, SOX10, SOX11, SPAST, SPG7, SPINK1, SPP1, SPR, SSR4, STAT4, STIM1, VAMP1, SYN1, TACR3,
TAF1, TAT, TBCE, TBX2, HNF1A, HNF1B, MLX, CRIPTO, TFAP2A, TGFBR2, TGFBR3, TGIF1, THPO, TK2, TNF, TRIO, TRPS1, TUBB2A, TUBG1, TULP1, HIRA, TWIST1, TYROBP, UBA1, UFD1,
VARS1, WFS1, WHCR, NSD2, NELFA, XPA, XPC, ZIC2, ALMS1, MOGS, TUBA1A, USP7, KAT6A, NUP214, PDHX, KMT2D, AAAS, SYN3, RBM10, KDM5C, NAA10, LAGE3, ARID1A, KLRC4, FZD4,
PLA2G6, STX7, OFD1, PEX3, IKBKG, ELP1, SLC25A12, ALDH4A1, CTSF, GPAA1, FADD, PEX11B, SUCLG1, SUCLA2, DPM1, HESX1, FGF17, SGPL1, EIF2B4, EIF2B3, EIF2B2, EIF2B5, BCL10, FOXH1, AIP,
PIGQ, TBX19, SMC3, AIFM1, SLC6A5, AP4M1, BUB3, LGI1, XPR1, LARGE1, LRAT, CRLF1, GCM2, AIMP1, TRIP13, ZNHIT3, SNAP29, EFTUD2, HS6ST1, RECQL4, PEX16, MED17, EIF2AK3, PIGL, ADAMTS3,
PMPCB, PREPL, SEC24C, ZNF592, IQCB1, CEP57, RUBCN, ADAMTSL2, NOS1AP, CEP104, IFT140, KIAA0586, DNAJC6, ZEB2, KIAA0753, TECPR2, ARNT2, MAFB, RBM8A, MED12, KCNE2, SCO2, GNE, ABCC9, HUWE1,
PQBP1, RASGRP1, AKAP9, AASS, ATP6AP2, SLC25A13, ALG3, CD96, STUB1, BCKDK, TCIRG1, RXYLT1, TRDN, ABCA7, SEMA3A, TUBB4A, EMG1, TOMM40, PIBF1, COG5, SEC23B, DEAF1, RNASEH2A, ARFGEF2, NPC2,
POMT1, MTHFS, STAMBP, FARS2, EBP, CLDN16, CNPY3, TBR1, AP4B1, PLK4, STAG2, RAI1, TRAF3IP2, ZMYND11, WDR4, CFHR3, CLP1, MAPRE2, SPINK5, TLK2, B4GAT1, PRSS23, POLR3A, ERLIN2, PLPBP,
POLG2, MAN1B1, SCN11A, CTRC, COG2, PUF60, DOLK, NTNG1, FASTKD2, DHX30, RAB3GAP1, RAB18, RPIA, MYT1L, EMC1, ZNF423, POGZ, ANKLE2, MLC1, ARHGEF9, VPS13A, EXOC6B, KATNIP, DENND5A, CAMTA1,
BICD2, NCAPD3, RPGRIP1L, MED13L, ADNP, LARS2, MLYCD, CRB1, AP4E1, GPR161, SLC35A3, ABCA5, ETHE1, TGDS, ZFYVE26, KAT6B, CLCF1, NNT, ATP6V0A2, CDK20, AMACR, GSPT2, FRRS1L, AIPL1, FLRT3,
KIF4A, DSTYK, RAB3GAP2, CIZ1, TXN2, NIPBL, NDUFAF3, SIN3A, SH2B1, PARS2, MMACHC, NECAP1, NSMF, SETBP1, TCTN3, KIFBP, ZBTB20, PTPN22, FBXL3, HIBCH, SLC17A5, BSCL2, MLH3, B9D1, FOXP1,
TUBGCP4, COQ2, MMADHC, DIMT1, HTRA2, PCLO, OSTM1, SETD2, TBK1, ANKRD11, NCAPH2, GMPPB, GMPPA, ALG6, POMT2, PSAT1, GEMIN4, PNPLA8, SLC45A1, NSDHL, CDON, TPRKB, NDUFA13, SEPSECS, KMT5B,
ZDHHC9, KCTD3, CRBN, NIN, TACO1, GLRX5, TMEM216, TIMMDC1, PHF21A, MBTPS2, POMP, LARS1, TMEM138, TDP2, UFM1, LIPT1, PIGT, SUFU, ERAP1, ATP8A2, ADA2, FGFRL1, TSPEAR-AS1, TSPEAR, NLGN3,
NDUFB11, MAGEL2, DLL4, PDP1, IL17RD, AHI1, NDE1, QRICH1, BCOR, NSUN2, RNF125, PHIP, DARS2, SETD5, ATAD3A, VPS53, FOXRED1, POMGNT1, CHD7, FLVCR2, OSGEP, PEX26, WDR11, NUP133, NGLY1,
TDP1, ERMARD, MCTP2, LMBRD1, SPATA7, CPAP, HDAC8, ZC4H2, NDUFA12, KLHL7, ALG1, DNAH7, INPP5E, TWNK, FMN2, MCCC1, MRPS22, PRDM8, KIF15, COQ9, CPA6, RPGRIP1, NUP107, RALGAPB, THAP11,
KAT14, MYORG, ARID1B, NLGN4X, COG6, ARHGAP31, HECW2, PCDH19, DOCK6, RNF213, ZSWIM6, EPG5, MPP4, SLC5A7, ALX4, GUF1, PROK2, TRAPPC11, PIEZO2, FAM111A, ELMO2, PRDM16, PERP, CDH23, MCCC2,
SLC39A8, IRF2BPL, SEMA4A, ROBO3, CLEC7A, NMNAT1, BCL11B, TMEM237, UPF3B, RSRC2, CPLANE1, ZFTA, FTO, NDUFAF5, SLC52A2, TMEM231, TCTN1, RNASEH2B, FAT4, ROGDI, SRD5A3, COLGALT1, SLC25A22, SNIP1, MYH14,
ALG9, CAMKMT, CSPP1, TCTN2, ALG13, L2HGDH, DHDDS, PANK2, CENPT, CTC1, CEP290, SPG11, ARMC9, WDR26, KLHL15, DNAJC5, TSEN2, B9D2, COL18A1, ASXL3, ISCA1, SPRY4, MED25, LAS1L, CCM2,
JAM3, ANGPTL6, ATRIP, RNASEH2C, FAR1, POMK, UQCC2, COA8, COG8, COL25A1, KISS1R, HYCC1, IL17RC, LMNB2, MFSD2A, POMGNT2, ATAD1, PPP1R15B, WDR73, DISP1, COX14, PIGY, USP45, ALG2, TUBGCP6,
DOCK7, SELENOI, GFM1, LHX4, TMEM67, NEK9, RFT1, NDUFAF2, CCNQ, STRADA, PGAP3, TRMT10A, MYOCD, PIGS, CEP41, IL17F, TP53RK, NACC1, SLC46A1, SLC52A3, TOE1, RAB39B, BORCS5, TRAPPC6B, MTFMT,
NIPA1, EARS2, WDR81, SYT2, NAXE, PROKR2, TANGO2, DNAJC19, GLYCTK, NADK2, NDUFAF6, HGSNAT, AMER1, TRPM6, B3GLCT, RDH12, CCBE1, IL23R, CKAP2L, ARL6IP6, CEP120, ESCO2, VPS13B, NAGS, TRPV3,
AFG2A, MMAA, LCA5, ASXL1, ARID2, ARL13B, FLCN, STT3B, HYLS1, JMJD1C, PTF1A, NALCN, MYO1H, TSEN54, PIGW, LAMA1, WDR62, CCDC141, UNC80, EOGT, SUMF1, CRB2, FAM149B1, UBAC2, CCDST,
ASPNAT, SLC6A19, NEXMIF, RD3, TUBB2B, CTU2, NDUFS7, NHLRC2, KIF7, AGRN, LIPT2, BOLA3, FEZF1, GDF6, ALG11, CCDC88C, CISD2, SDHAF1, SNORD118, D2HGDH, CRPPA, KLLN, RNU4ATAC, OCLN, EMC1-AS1,
IL12A-AS1, SCN1A-AS1, SNHG14

Score below 0.1, mostly text-mined (728):
GRIA1, HSPA4, RPS19, GAL, P2RX7, MMP9, SMUG1, MIR146A, ECT, ALB, CSF2, GRM5, LAMC2, SLC6A3, SV2A, CASP3, IL1A, PPARG, RELN, SUB1, PANX1, MIR134, MIR155, CDKN2A, CHD2,
CSTB, ENO2, FN1, GNAO1, IL1RN, ME1, MGMT, SERPINA1, PIK3CB, PIK3CD, PIK3CG, SLC12A3, TRPV1, CACNA1H, NES, TESC, FAM20C, C20orf181, AQP4, ARSD, AZGP1, BCL2, CAST, CDK9, CNR2,
CRK, CYP2C19, ESR1, FGF13, GABBR1, GLP1R, GPT, GRIK2, HTC2, MMP2, MOG, MT-CO2, NT5E, PLAT, S100A9, SLC12A2, SOD1, NR1I2, CDK2AP2, RPP14, SEZ6L, BACE1, LAMTOR2, SF3B6, EFHC1,
SEZ6, LINC01672, MTCO2P12, H3P8, ADORA1, ARRB1, HCN2, CALB1, CASP9, CD40, CDKN2B, CDKN2C, CFL1, CREB1, CRP, MAPK14, CSNK2B, CYP2D6, CYP2E1, CYP3A4, CYP19A1, DECR1, DPP4, SLC29A1, EPO,
EPRS1, ERG, F2, F2R, FPR2, GABRA2, GABRA4, OPN1MW, GRIA4, GRM2, GYPC, NRG1, HP, IGHE, KCNK2, LY6E, MAPT, MDM2, ABCC1, NFKB1, PGR, PLA2G1B, PLAU, PLG, PRKCA,
MAPK3, MAPK10, PTGER2, PTPN4, RHEB, BRD2, S100B, ACSM3, ATXN2, SLC1A4, SLC6A12, SNCA, ELOVL4, THBS1, TLR2, TNFRSF1A, TRPC3, TRPC6, UBE2I, UCHL1, VWF, WAS, MAFK, JRK, GALR2,
ARHGEF7, SGCE, CACNA1G, WASF1, GRAP2, CDYL, EEF1E1, BAG3, CLOCK, ZNF197, SPAG11B, MRPL28, AHSA1, TPPP, SLITRK3, MCF2L, NEDD4L, TARDBP, CABIN1, RNF19A, POLDIP2, SEZ6L2, SGSM3, NXT1, EJM2,
ASCC1, ATRAID, TLR9, UGT1A6, UGT1A9, LAMTOR1, MARCHF1, KCNQ5, UGGT1, RGMA, PDXP, NUFIP2, ADGRV1, DBA2, TPPP2, SESN3, PRICKLE1, ASPM, MIR30A, SPAG11A, OPN1MW2, CCR2, H3P12, OPN1MW3, RN7SL263P,
H3P9, H3P40, NAT2, AOC1, ABO, ASIC2, ADAM10, ADARB1, ADRB1, ADRB2, AFP, AGER, JAG1, AGTR2, NR0B1, AMELX, ANGPT1, ANGPT2, SLC25A6, ANXA1, APAF1, APBB1, APC, AQP9, AR,
ARF6, BMAL1, ASIP, ZFHX3, ATF3, AVP, BAD, CCND1, BCL2A1, BCL9, BMI1, BRCA2, BTK, SERPING1, C3, VPS51, DAGLA, CA7, CAD, CALCA, CAMK4, CBLN1, CD9, CD38, CD44,
CD59, CDC27, CDKN1B, CDKN2D, CLCN3, PLK3, COL6A3, COX4I1, CPA1, CRY1, CTRL, CTSB, CTSD, CX3CR1, CYLD, CYP1A1, DBI, ECI1, ACE, TIMM8A, DLG3, DLX5, DMD, SARDH, DPT,
DRD4, EGR1, EGR4, ELANE, EMP1, EMX1, EPHB2, EPHX1, STX2, EWSR1, EXT1, F9, FEB1, AFF2, FMR1, G6PD, GALE, GALR1, GAP43, GAPDH, GCG, GHSR, GJB1, GCLC, GLO1,
GLUD1, GNG3, GPR37, GPX4, GRN, GRIN2C, GRM4, GRM8, PDIA3, GSK3B, GSR, GSTM1, HBA1, HBA2, HBM, HCRT, HCRTR2, HGF, HIP1, HLA-A, HRES1, DNAJA1, HSPA1A, HSPA1B, HSPB1,
DNAJB1, HTR2A, HTR2C, HTR6, ICAM1, IDUA, IFNA1, IFNA13, IGBP1, IGFALS, IL4, CXCL8, CXCR2, IL13, IL16, IL17A, IL18, IDO1, CXCL10, KCND2, KCNMA1, KLKB1, KNG1, KRT10, KTN1,
LCN2, LEPR, LGALS3, LPA, CYP4F3, SMAD2, SMAD3, MAFD2, MAOA, MAP1B, MARS1, MBL2, MBNL1, MBP, MDM4, MGAT1, CXCL9, ATXN3, FOXO4, TRPM1, MMP1, MMP12, MPI, MRC1, MTR,
MSH3, MT1JP, MT-CO1, MYD88, NAP1L1, NEDD4, NOTCH4, NPPB, NPY2R, NPY5R, NTSR1, NUCB2, NUP98, NR4A2, OTX1, OXTR, P2RX3, P2RX4, P4HB, SERPINE1, PRKN, PAX6, PDK3, PER1, PIGA,
PITX2, PKD1, PLA2G2A, PLA2G4A, PLAUR, PLCG1, PLD1, PLD2, PMCH, PNOC, PPARA, MED1, PRKCB, PRKD1, PRKG2, PRL, PROX1, PSMB9, PSMD10, PTGS1, MOK, RARRES2, RASA1, REG1A, REN,
TRIM27, RGS4, RHD, RPS6, RPS27, S100A10, ATXN1, ATXN7, SCN7A, SRL, CCL2, CCL19, CCL23, CXCL11, SGTA, SH3GL2, SHBG, PMEL, STIL, SLAMF1, SLC2A3, SLC3A2, SLC5A2, SLC6A9, SLC14A1,
SLC16A1, SLC18A2, SP1, SRI, SRF, SRPK2, SULT1A3, SYP, SYT1, TAC1, TACR1, CNTN2, TCF3, TCOF1, TERT, TFCP2, TGM2, TIMP1, TIMP4, CLDN5, TNNI3, TOP1, TPI1, TPM3, TRPC5,
TTK, TXN, TXNRD1, UGCG, UGT1A, UGT8, NR1H2, UROD, USP1, VEGFA, BEST1, LAT2, SLC30A3, DNALI1, DAP3, ALDH5A1, CUBN, SLC7A5, MLRL, BRAP, PLA2G10, DOC2A, SEMA7A, DGKE, DGKD,
AGPS, BHLHE40, NPFF, BECN1, PEA15, CRADD, TNFSF13, NRP1, CDK5R1, CACNA1I, BAIAP3, PKD2L1, USP14, SLC24A1, SLC33A1, GPR37L1, ASIC3, TXNL1, ZFYVE9, ABCG2, GSTO1, HOMER1, ATG5, SLC4A7, GOSR1,
PTGES, HDAC9, SETD1A, MAGI2, SRGAP3, MFN2, USP3, MVP, DGCR2, HCN4, SH2D3C, ABCB6, OPTN, BCAP31, WASF2, RNF41, CNKSR1, CCL26, WARS2, TUBB3, SEMA4D, TRIM3, HEXIM1, GNB5, OGA,
LILRB1, NPFFR2, MALT1, FASTK, RALBP1, BTG3, TMED2, COPS5, IMMT, SLC27A4, KLK8, CHP1, STK38, ACOT7, MGLL, P2RX2, MYO16, PPRC1, CIC, TBC1D9, JMJD6, FBXO28, PUM2, SRGAP2, SIRT1,
LAMP5, SPDEF, MTO1, TPSG1, PART1, GREM1, ELP4, LAT, SRPX2, HPGDS, KCNMB4, MCAT, REM1, ZDHHC8, A1CF, UBQLN1, DUOX2, TMED5, EXOSC3, ATL1, NRN1, DCDC2, ISYNA1, LGSN, IL23A,
MAP3K20, DUOX1, UGT1A10, UGT1A8, UGT1A7, UGT1A5, UGT1A4, UGT1A3, CRLS1, TMED9, NCAPG2, MTMR10, HEMGN, ASIC4, AMBRA1, CDK5RAP2, ADCY10, SLC50A1, MEPCE, CHPT1, SNX14, SRGAP1, NLGN2, KLHL1, GRHL3,
SLC4A5, IGAN1, RINT1, SRR, TNMD, RBSN, GORASP1, MICAL1, ARV1, WNK1, PCDH15, DUSP26, MBOAT7, IRX3, KREMEN2, MUL1, RTL10, EHMT1, PCNX2, FLAD1, PPP1R2C, COASY, SRCIN1, TAS1R2, NPL,
NDEL1, PRRT2, QTRT1, ROPN1L, SLA2, RTN4IP1, ORAI1, ADO, KCNH7, BMF, MCU, ZNF804A, UCN3, ELFN2, UHRF2, SLC26A8, SLC16A10, NRN1L, GIPC3, NMS, MAGEC3, NRSN1, RSS, OR2AG1, RBFOX3,
CNTN4, CBLL2, PRICKLE2, DNAJB1P1, MPEG1, IL27, SYT14, NPAS4, DAOA, OR10A4, NWD1, SLC9C2, MGR6, CELIAC5, HCAR2, CPP, SLC26A5, PRSS57, SCGB1D4, CIMT, MIR106B, MIR125A, MIR15A, MIR206, MIR21,
MIR22, MIR223, MIR34A, MIR323A, MIR324, MIR328, MIR196B, SULT1A4, MIR378A, LFS3, NPS, MT1XP1, MIR542, HOTAIR, ZGLP1, SYCE1L, MFT2, BACE1-AS, MICA, SLX1A-SULT1A3, PPR1, PGR-AS1, PERCC1, FMR1-IT1, LOC111674464,
H3P13, H3P24, H3P19
